Joubert Syndrome
Rattus norvegicus, SMPDB, Enrichment Map gene sets

Identifier: SMP0000582
Note: members projected from human orthologs

Genes (20):
Ambra1 Becn1 Cdipt Egfr Erbb2 Fig4 Inpp4b Inpp5d Pi4ka Pik3c2a Pik3c3 Pik3cd Pik3r1 Pik3r4 Pikfyve Pip4k2a Plcb1 Pten Synj1 Vac14
